disulfide oxidoreductase activity (GO:0015036)
Homo sapiens, miEAA, GO Annotations indirect mature

microRNAs (327):
hsa-miR-6507-3p, hsa-miR-550a-5p, hsa-miR-2276-5p, hsa-miR-6746-3p, hsa-miR-6836-3p, hsa-miR-4657, hsa-miR-5581-3p, hsa-miR-6807-5p, hsa-miR-675-5p, hsa-miR-585-3p, hsa-miR-4434, hsa-miR-4324, hsa-miR-520e-3p, hsa-miR-15b-5p, hsa-miR-8063, hsa-miR-552-3p, hsa-miR-301a-5p, hsa-miR-6808-5p, hsa-miR-3690, hsa-miR-6778-3p, hsa-miR-30c-1-3p, hsa-miR-548ac, hsa-miR-6893-5p, hsa-miR-7152-5p, hsa-miR-30c-2-3p,
hsa-miR-627-5p, hsa-miR-1199-5p, hsa-miR-629-3p, hsa-miR-329-5p, hsa-miR-3122, hsa-miR-6837-5p, hsa-miR-4539, hsa-miR-106a-3p, hsa-miR-6821-3p, hsa-miR-4430, hsa-miR-6833-3p, hsa-miR-4738-3p, hsa-miR-4273, hsa-miR-4772-3p, hsa-miR-4698, hsa-miR-6887-3p, hsa-miR-411-5p, hsa-miR-378a-5p, hsa-miR-5001-3p, hsa-miR-221-5p, hsa-miR-6809-3p, hsa-miR-8087, hsa-miR-556-5p, hsa-miR-6791-3p, hsa-miR-3149,
hsa-miR-497-5p, hsa-miR-1273h-5p, hsa-miR-4284, hsa-miR-6867-5p, hsa-miR-7-5p, hsa-miR-7847-3p, hsa-miR-940, hsa-miR-548ah-5p, hsa-miR-193b-5p, hsa-miR-3170, hsa-miR-6720-5p, hsa-miR-548q, hsa-miR-302e, hsa-miR-4320, hsa-miR-6779-5p, hsa-miR-6787-3p, hsa-miR-640, hsa-miR-574-5p, hsa-miR-510-3p, hsa-miR-196a-5p, hsa-miR-548s, hsa-miR-4786-5p, hsa-miR-3135b, hsa-miR-3157-5p, hsa-miR-512-3p,
hsa-miR-3609, hsa-miR-6837-3p, hsa-miR-1245a, hsa-miR-544b, hsa-miR-6890-5p, hsa-miR-141-5p, hsa-miR-6731-5p, hsa-miR-6131, hsa-miR-4456, hsa-miR-6878-3p, hsa-miR-1306-5p, hsa-miR-6855-5p, hsa-miR-7113-5p, hsa-miR-4446-5p, hsa-miR-3689b-3p, hsa-miR-645, hsa-miR-4755-5p, hsa-miR-3689c, hsa-miR-6751-3p, hsa-miR-619-5p, hsa-miR-3606-5p, hsa-miR-3605-5p, hsa-miR-17-5p, hsa-miR-1247-3p, hsa-miR-20b-5p,
hsa-miR-3652, hsa-miR-3185, hsa-miR-1268a, hsa-miR-5683, hsa-miR-3115, hsa-miR-4299, hsa-miR-548bb-3p, hsa-miR-4289, hsa-miR-6849-3p, hsa-miR-365b-3p, hsa-miR-4752, hsa-miR-8085, hsa-miR-7978, hsa-miR-6891-3p, hsa-miR-1343-3p, hsa-miR-378i, hsa-miR-7977, hsa-miR-383-3p, hsa-miR-4653-5p, hsa-miR-365a-3p, hsa-miR-503-5p, hsa-miR-4466, hsa-miR-107, hsa-miR-6818-5p, hsa-miR-302b-3p,
hsa-miR-3167, hsa-miR-6826-3p, hsa-miR-6838-5p, hsa-miR-4436a, hsa-miR-3163, hsa-miR-4254, hsa-miR-4478, hsa-miR-6736-3p, hsa-miR-4746-3p, hsa-miR-556-3p, hsa-miR-588, hsa-miR-550a-3-5p, hsa-miR-7161-5p, hsa-miR-5589-5p, hsa-miR-876-5p, hsa-miR-3134, hsa-let-7a-5p, hsa-miR-6069, hsa-miR-6074, hsa-miR-1304-3p, hsa-miR-324-3p, hsa-miR-3156-5p, hsa-miR-4733-5p, hsa-miR-3074-5p, hsa-miR-3934-5p,
hsa-miR-4635, hsa-miR-320e, hsa-miR-519d-3p, hsa-miR-7151-3p, hsa-miR-6872-3p, hsa-miR-103a-3p, hsa-miR-5006-3p, hsa-miR-371b-5p, hsa-miR-1-3p, hsa-miR-6829-3p, hsa-miR-8082, hsa-miR-548d-3p, hsa-miR-3663-5p, hsa-miR-378h, hsa-miR-4685-5p, hsa-miR-6507-5p, hsa-miR-452-3p, hsa-miR-935, hsa-miR-3187-3p, hsa-miR-1271-3p, hsa-miR-378d, hsa-miR-3190-3p, hsa-miR-195-5p, hsa-miR-4644, hsa-miR-3622b-5p,
hsa-miR-3689a-3p, hsa-miR-4709-3p, hsa-miR-3140-3p, hsa-miR-20a-5p, hsa-miR-146a-3p, hsa-miR-26b-5p, hsa-miR-373-3p, hsa-miR-664a-3p, hsa-miR-3926, hsa-miR-16-5p, hsa-miR-4310, hsa-miR-5192, hsa-miR-520h, hsa-miR-5703, hsa-miR-590-3p, hsa-miR-4469, hsa-miR-520a-3p, hsa-miR-7157-5p, hsa-miR-450a-1-3p, hsa-miR-8073, hsa-miR-106a-5p, hsa-miR-6795-3p, hsa-miR-616-5p, hsa-miR-6077, hsa-miR-6506-5p,
hsa-miR-6513-5p, hsa-miR-642a-5p, hsa-miR-378b, hsa-miR-424-5p, hsa-miR-422a, hsa-miR-8079, hsa-miR-548u, hsa-miR-520b-3p, hsa-miR-924, hsa-miR-185-5p, hsa-miR-6764-3p, hsa-miR-4778-3p, hsa-miR-6892-3p, hsa-miR-548h-3p, hsa-miR-30b-3p, hsa-miR-21-3p, hsa-miR-4668-3p, hsa-miR-539-5p, hsa-miR-372-3p, hsa-miR-378f, hsa-miR-4516, hsa-miR-130b-5p, hsa-miR-520d-5p, hsa-miR-6878-5p, hsa-miR-6890-3p,
hsa-miR-4524b-5p, hsa-miR-520c-3p, hsa-miR-3659, hsa-miR-3929, hsa-miR-302a-3p, hsa-miR-4764-5p, hsa-miR-605-5p, hsa-miR-569, hsa-miR-4716-5p, hsa-miR-330-5p, hsa-miR-6839-5p, hsa-miR-1200, hsa-miR-190a-3p, hsa-miR-296-3p, hsa-miR-8081, hsa-miR-670-3p, hsa-miR-373-5p, hsa-miR-302d-3p, hsa-miR-4450, hsa-miR-3915, hsa-miR-4502, hsa-miR-145-3p, hsa-miR-378j, hsa-miR-4435, hsa-miR-4534,
hsa-miR-302c-3p, hsa-miR-5089-5p, hsa-miR-3714, hsa-miR-4517, hsa-miR-455-5p, hsa-miR-301b-5p, hsa-miR-3682-5p, hsa-miR-887-5p, hsa-miR-520d-3p, hsa-miR-6717-5p, hsa-miR-205-5p, hsa-miR-4653-3p, hsa-miR-937-5p, hsa-miR-5000-3p, hsa-miR-1287-5p, hsa-miR-610, hsa-miR-513b-3p, hsa-miR-4279, hsa-miR-8066, hsa-miR-5586-5p, hsa-miR-1268b, hsa-miR-3921, hsa-miR-15a-5p, hsa-miR-378a-3p, hsa-miR-197-3p,
hsa-miR-6780a-5p, hsa-miR-3938, hsa-miR-526b-3p, hsa-miR-122b-3p, hsa-miR-203b-3p, hsa-miR-506-5p, hsa-miR-4701-5p, hsa-miR-4306, hsa-miR-4775, hsa-miR-6783-3p, hsa-miR-21-5p, hsa-miR-24-3p, hsa-miR-6513-3p, hsa-miR-4524a-5p, hsa-miR-646, hsa-miR-8053, hsa-miR-6788-5p, hsa-miR-8055, hsa-miR-450b-5p, hsa-miR-7158-3p, hsa-miR-148a-3p, hsa-miR-644a, hsa-miR-4302, hsa-miR-4680-5p, hsa-miR-500a-5p,
hsa-miR-3928-3p, hsa-miR-494-3p, hsa-miR-1265, hsa-miR-106b-5p, hsa-miR-1225-3p, hsa-miR-6883-3p, hsa-miR-4731-5p, hsa-miR-6824-3p, hsa-miR-4768-5p, hsa-miR-371a-5p, hsa-miR-6512-3p, hsa-miR-615-3p, hsa-miR-6832-5p, hsa-miR-93-5p, hsa-miR-4531, hsa-miR-520g-3p, hsa-miR-6833-5p, hsa-miR-1233-3p, hsa-miR-378e, hsa-miR-4491, hsa-miR-6790-3p, hsa-miR-378c, hsa-miR-877-3p, hsa-miR-3913-5p, hsa-miR-26a-5p,
hsa-miR-548z, hsa-miR-524-5p
